Organism: Homo sapiens
Source: Harmonizome dataset HMDB Metabolites of Enzymes
Set type: metabolite
Association: protein-metabolite associations by manual literature curation
Measurement: association by literature curation

Genes (34):
- APOA1 (apolipoprotein A1)
- APOA4 (apolipoprotein A4)
- APOA5 (apolipoprotein A5)
- APOB (apolipoprotein B)
- APOC3 (apolipoprotein C3)
- APOE (apolipoprotein E)
- CD36 (CD36 molecule (CD36 blood group))
- CEL (carboxyl ester lipase)
- CES1 (carboxylesterase 1)
- CETP (cholesteryl ester transfer protein)
- CPT1A (carnitine palmitoyltransferase 1A)
- CPT1B (carnitine palmitoyltransferase 1B)
- CPT2 (carnitine palmitoyltransferase 2)
- DGAT1 (diacylglycerol O-acyltransferase 1)
- DGAT2 (diacylglycerol O-acyltransferase 2)
- LIPA (lipase A, lysosomal acid type)
- LIPC (lipase C, hepatic type)
- LIPE (lipase E, hormone sensitive type)
- LIPF (lipase F, gastric type)
- LIPG (lipase G, endothelial type)
- LPL (lipoprotein lipase)
- MGLL (monoglyceride lipase)
- MOGAT1 (monoacylglycerol O-acyltransferase 1)
- MOGAT2 (monoacylglycerol O-acyltransferase 2)
- MOGAT3 (monoacylglycerol O-acyltransferase 3)
- MTTP (microsomal triglyceride transfer protein)
- P4HB (prolyl 4-hydroxylase subunit beta)
- PLB1 (phospholipase B1)
- PNLIP (pancreatic lipase)
- PNLIPRP1 (pancreatic lipase related protein 1)
- PNLIPRP2 (pancreatic lipase related protein 2 (gene/pseudogene))
- PNPLA3 (patatin like domain 3, 1-acylglycerol-3-phosphate O-acyltransferase)
- PNPLA4 (patatin like domain 4, phospholipase and triacylglycerol lipase)
- SLC27A1 (solute carrier family 27 member 1)

Set: TG(22:4(7Z,10Z,13Z,16Z)/22:1(13Z)/o-18:0)
Link: http://www.hmdb.ca/metabolites/HMDB54765
